Disease: Primary Focal Segmental Glomerulosclerosis
Species: Homo sapiens
Database: DisGeNET, all sources
UMLS: C1709661
Class: Disease or Syndrome

Score below 0.1, mostly text-mined (18):
ACTN4 MYH9 ACE NPHS2 SYNPO KLF15 CD80 CD44 HLA-A ILK PAX2 PTPRO TNF TRPC6 BEST1 APOL1 CD2AP MIR193A
